microRNA set: negative regulation of macroautophagy
Species: Homo sapiens
Database: miEAA, miRPathDB GO Biological process mature

microRNAs (6):
hsa-miR-196b-5p hsa-miR-214-3p hsa-miR-422a hsa-miR-451a hsa-miR-5587-3p hsa-miR-125a-5p
